# AP-3 adaptor complex

Organism: Schizosaccharomyces pombe
Source: Gene Ontology annotations
Aspect: cellular component
Evidence codes: IBA biological aspect of ancestor; IEA electronic annotation; ISO sequence orthology; NAS non-traceable author statement

A heterotetrameric AP-type membrane coat adaptor complex that consists of beta3, delta, mu3 and sigma3 subunits and is found associated with endosomal membranes. AP-3 does not appear to associate with clathrin in all organisms. In at least humans, the AP-3 complex can be heterogeneric due to the existence of multiple subunit isoforms encoded by different genes (beta3A and beta3B, mu3A and mu3B, and sigma3A and sigma3B).

Genes annotated directly (4):
- apl5 (AP-3 adaptor complex subunit Apl5): part of, NAS PMID:14745133; IEA; IBA
- apl6 (AP-3 adaptor complex subunit Apl6): part of, NAS PMID:14745133; ISO
- apm3 (AP-3 adaptor complex subunit Apm3): part of, NAS PMID:14745133; IBA; ISO PMID:14745133
- aps3 (AP-3 adaptor complex subunit Aps3): part of, NAS PMID:14745133; ISO

Identifier: GO:0030123
Parent terms: is a AP-type membrane coat adaptor complex
